# zinc ion import into organelle

Organism: Candida albicans SC5314
Source: Gene Ontology annotations
Aspect: biological process
Evidence codes: IEA electronic annotation

The directed import of zinc(2+) from the cytosol, across an organelle membrane, into the organelle.

Genes annotated directly (2):
- ZRC1: acts upstream of or within, IEA
- CAALFM_C406770WA (metal cation transporter): acts upstream of or within, IEA

Identifier: GO:0062111
Parent terms: is a zinc ion transmembrane transport
Child terms with annotated genes: zinc ion import into endoplasmic reticulum (1); zinc ion import into Golgi lumen (1)
